Abnormal Trachea Morphology MP:0002282
Mus musculus, Enrichr library MGI Mammalian Phenotype Level 4 2024

Set type: genes associated with a phenotype
Resource: http://www.informatics.jax.org/

Genes (22):
Ano1, Bmper, C1ra, Cftr, Cpt2, Fbxw9, Fstl1, Grb10, Hoxa3, Hoxa5, Ift172, Ift27, Krt14, Mmp15, Mogs, Naa10, Nkx2-1, Notum, Plau, Plg, Traf4, Trps1
